LINC01691
Homo sapiens, Enrichr library lncHUB lncRNA Co-Expression

Set type: genes whose expression correlates most with the named gene across public RNA-seq samples
Resource: https://amp.pharm.mssm.edu/lnchub/

Genes (100):
FETUB, PIPOX, A1BG, APOB, TFR2, APOA1, PROC, APOC1, SLC38A3, HPX, ITIH2, UPB1, SERPINA4, C2, F7, SARDH, HAO1, LEAP2, FUOM, F13B, GOLT1A, AHSG, APOH, HAL, ST20-MTHFS,
ANGPTL3, AMBP, MAT1A, ITIH1, C5, GAMT, AMDHD1, APOM, CHST13, SERPIND1, ARG1, OXER1, HAAO, RBP4, UGT2B4, SERPINA10, HRG, MTHFS, CYP2D6, CFHR2, AGXT, ACOT12, GBP7, ASGR1, SLC38A4,
SLC2A2, ADH1A, ABCG5, GLYCTK, LRG1, ABCG8, FTCD, SERPINF2, C4BPB, ORM2, ITIH3, PLA2G12B, CCL16, A1CF, SERPINC1, ITIH4, PLG, GCKR, C8B, PLGLB1, NR1I3, APOC4-APOC2, CFHR1, MASP2, THPO,
APOA2, TTC39C, CPN1, F2, VNN3P, CPB2, SMLR1, VTN, F12, KLKB1, MST1, SLC22A9, APOC3, IL27, ASGR2, ALB, MLXIPL, PLGLB2, PON1, SAA4, APOC2, C8G, PAQR9, CREB3L3, SLC22A7
